peroxisomal matrix
Xenopus laevis, Gene Ontology annotations

The volume contained within the membranes of a peroxisome; in many cells the matrix contains a crystalloid core largely composed of urate oxidase.

Identifier: GO:0005782
Synonyms: peroxisomal lumen
Parent terms: is a microbody lumen; part of peroxisome
Aspect: cellular component
Evidence codes: IDA direct assay; IEA electronic annotation

Genes annotated directly (1):
- pex5.S (peroxisomal biogenesis factor 5 S homeolog): is active in, IDA PMID:35931083 | located in, IEA

Genes annotated directly: located in, IEA (13):
lonp2.L dao.L cat.L prdx5.S cat.2.S cat.2.L cat.3.S ddo.L prdx5.L acot8.S tysnd1.L nudt7.L cat.3.L
